Organism: Homo sapiens
Source: Enrichr library Rummagene kinases
Set type: gene sets mined from supplementary tables of open-access papers
Resource: https://rummagene.com/

Genes (387):
ABCA5, ABCA6, ABHD16A, ACADVL, ACSF3, ADAMTS7, ADCY2, ADGB, ADGRG4, AEBP1, AGRN, AKNAD1, ALCAM, ALDH5A1, ALPK3, ALX4, ANKRD24, ANKRD34A, ARHGAP6, ARMC10, ARPP21, ASPM, ATP1B2, ATP4B, BCAM,
BCL11A, BCL2L15, BCS1L, BEX3, BMAL2, BNC2, C1D, C2, C2CD2, CACNA1E, CACNA1G, CADM2, CALN1, CARD14, CASP14, CCDC142, CCDC183, CCDC60, CCND1, CD209, CD40LG, CD99L2, CDH6, CDKN2A, CEBPB,
CECR2, CERK, CFD, CHIC2, CHL1, CHST3, CLEC3B, CLIC5, CNNM4, CNPY2, CNTLN, COL11A2, CPA5, CPN1, CPNE9, CREB3L1, CSF1, CSMD3, CUX2, CYP8B1, DAGLA, DCT, DCUN1D5, DDB2, DENR,
DGAT1, DGKA, DISP3, DMBT1, DMD, DNAJC6, DNAL1, DTNA, ECHDC2, EDNRA, EEFSEC, EFCC1, EGR3, EIF2D, ELAVL3, ELFN2, ENTREP2, EPHA5, ERBB4, ERCC2, ESR2, ETV1, EXTL2, EYA3, F12,
FAM168A, FAM221B, FASLG, FAT1, FBXO31, FKBP1A, FKBP1C, FOSL1, FOXH1, FRAT2, FUCA2, FXYD3, GCOM1, GFRA1, GHSR, GPR65, GRIK4, GRIN2A, HCN1, HCN4, HIGD2A, HIGD2B, HMCN1, HNRNPUL1, HOXA10,
HR, HSD3B7, HSPB6, IDUA, IFI44L, IFNGR2, IGF2BP1, IGFBP5, IL13, IL15, IL1RAP, IL21, IL31, ING5, INPP5J, INTS3, ITGB7, ITIH4, KAT2A, KBTBD12, KCNC3, KCNC4, KCNK10, KCNMA1, KCTD13,
KIAA1549, KIAA1549L, KIF14, KIF26A, KIF3A, KIF4A, KIF4B, KIF5A, KIF7, KIRREL1, KLF5, KLHDC8A, KLHL8, KNL1, KSR2, L1CAM, LAMA3, LAMA4, LAMC1, LCT, LENG9, LEPR, LGALS3BP, LIMCH1, LONP2,
LRP1B, LRP4, LRRCC1, LZTS3, MAGI2, MAGOHB, MAL, MAMSTR, MAP2, MAP3K3, MAP9, MAPKBP1, MCM3AP, MCU, METTL6, MEX3C, MKI67, MLF1, MN1, MOBP, MPDZ, MUC2, MUC3A, MUC3B, MYBPC2,
MYH14, MYO18B, MYO3B, MYO7B, MYZAP, NAA11, NALF2, NAT9, NECTIN2, NEDD4, NEK6, NEXMIF, NFIB, NIPAL4, NOL4L, NR6A1, NRG1, NRXN1, NUDT16, NUGGC, NUMBL, NUP155, OBSCN, OLFM1, OLFML1,
OR11H4, OSCP1, OTOF, PABPN1L, PACSIN2, PAF1, PAPPA2, PCOLCE, PCYT2, PDE1B, PEX14, PF4, PF4V1, PGAM2, PIEZO2, PIK3IP1, PITPNM3, PITX2, PKHD1, PLAA, PLEKHB1, PLEKHH2, PLEKHS1, PLXNB1, POLA1,
POLD3, POLR1C, POLR1H, POLR2M, PPBP, PPP2R3C, PRDM16, PRELID1, PRELP, PRICKLE2, PRKAR1B, PTPN9, PTPRCAP, PTPRD, PTPRM, PTPRT, PXDN, PYGB, RAB12, RAC1, RAD18, RAPGEFL1, RBFOX2, RBM43, RFX2,
ROBO2, ROM1, RP9, RPP30, RRP1, RSAD2, RTBDN, RUNX1T1, S1PR2, SAA1, SAA2, SBF1, SCUBE2, SEC14L3, SEC24D, SEMA5A, SENP8, SEPSECS, SEPTIN4, SERPINE1, SGSM1, SGSM3, SHE, SIGLEC1, SIGLEC24P,
SIGLECL1, SLC25A38, SLC25A4, SLC25A42, SLC45A4, SLC4A4, SLFN14, SMDT1, SNRNP35, SNTB1, SNX4, SOCS4, SORBS2, SOX11, SOX5, SOX6, SPATA31A1, SPATA31A3, SPATA31A5, SPATA31A6, SPATA31A7, SPATA31C1, SPATA31C2, SPATA31E1, SPATS2,
SPRED3, SPTA1, SRRM4, SRRT, STK25, STK36, STXBP4, SYNPO, SYTL4, TBCD, THBS1, THG1L, THRA, THUMPD1, TICRR, TIGD5, TIMM29, TIMM9, TLCD2, TMED9, TMEM192, TMEM41B, TMEM44, TMEM63C, TMEM86A,
TMPRSS4, TNFRSF10A, TNFRSF10B, TNFRSF10C, TNFRSF10D, TOR3A, TP73, TRDN, TRIM41, TRMT2A, TRPM4, TRPM6, TRPV4, TTC9B, TULP3, TXNL4A, UBAP2L, UFC1, UNC13A, UNC5D, UNC79, UNK, UQCC2, UQCC3, USP2,
VCAM1, VDR, VTN, WDFY2, YEATS2, ZDHHC3, ZKSCAN3, ZKSCAN4, ZNF106, ZNF25, ZNF319, ZNF503

Set: PMC6666404-41586 2019 1236 MOESM3 ESM.xlsx-S13 RVI IR-Attribute INSR
Study: PMC6666404
